Organism: Homo sapiens
Source: Harmonizome dataset Rummagene Transcription Factor Associations 2026
Set type: transcription factor
Association: gene-transcription factor associations from automated text-mining of biomedical literature
Measurement: association by text-mining

Genes (18):
- YAP1 (Yes1 associated transcriptional regulator)
- XPNPEP3 (X-prolyl aminopeptidase 3)
- ZAP70 (zeta chain of T cell receptor associated protein kinase 70)
- CPLANE1 (ciliogenesis and planar polarity effector complex subunit 1)
- XDH (xanthine dehydrogenase)
- CILK1 (ciliogenesis associated kinase 1)
- ELP1 (elongator acetyltransferase complex subunit 1)
- LARS1 (leucyl-tRNA synthetase 1)
- CCNQ (cyclin Q)
- COA8 (cytochrome c oxidase assembly factor 8)
- XYLT2 (xylosyltransferase 2)
- ZMPSTE24 (zinc metallopeptidase STE24)
- ZNF423 (zinc finger protein 423)
- ZNF687 (zinc finger protein 687)
- ZIC3 (Zic family zinc finger 3)
- XRCC4 (X-ray repair cross complementing 4)
- ADA2 (adenosine deaminase 2)
- MMUT (methylmalonyl-CoA mutase)

Gene list: PMC11601903-jciinsight-9-175998-s107.pdf-4-WT1_WT1
Study: PMC11601903
